Synthesis of bile acids and bile salts via 24-hydroxycholesterol
Homo sapiens, Harmonizome dataset Reactome Pathways

Link: http://www.reactome.org/PathwayBrowser/#/R-HSA-193775
Set type: pathway
Association: protein-pathway associations from curated pathways
Measurement: association by literature curation

Genes (14):
- CYP46A1 (cytochrome P450 family 46 subfamily A member 1)
- AKR1C1 (aldo-keto reductase family 1 member C1)
- AKR1C3 (aldo-keto reductase family 1 member C3)
- AKR1C2 (aldo-keto reductase family 1 member C2)
- HSD3B7 (hydroxy-delta-5-steroid dehydrogenase, 3 beta- and steroid delta-isomerase 7)
- CYP27A1 (cytochrome P450 family 27 subfamily A member 1)
- PTGIS (prostaglandin I2 synthase)
- CYP39A1 (cytochrome P450 family 39 subfamily A member 1)
- AKR1C4 (aldo-keto reductase family 1 member C4)
- SLC27A2 (solute carrier family 27 member 2)
- SLC27A5 (solute carrier family 27 member 5)
- CYP8B1 (cytochrome P450 family 8 subfamily B member 1)
- AKR1D1 (aldo-keto reductase family 1 member D1)
- AMACR (alpha-methylacyl-CoA racemase)
